TG(16:0/20:3n6/16:0)
Homo sapiens, Harmonizome dataset HMDB Metabolites of Enzymes

Link: http://www.hmdb.ca/metabolites/HMDB44333
Set type: metabolite
Association: protein-metabolite associations by manual literature curation
Measurement: association by literature curation

Genes (34):
LIPC, LIPF, LIPG, PNLIPRP1, CPT1B, MOGAT1, PNPLA4, MTTP, PNLIP, CD36, MOGAT2, APOC3, PNLIPRP2, APOA4, PLB1, MOGAT3, APOA1, APOA5, P4HB, MGLL, DGAT1, PNPLA3, LPL, CEL, APOE,
LIPE, SLC27A1, CES1, CPT1A, CPT2, CETP, APOB, LIPA, DGAT2
